# ZNF716 (zinc finger protein 716)

Organism: Homo sapiens
Source: ChEA3 tissue library, adipose
Content: genes co-expressed with the factor in samples of this tissue

Co-expressed genes (300):
HRG, RP5-1000K24.2, C4orf36, ZNF556, CYSLTR1, MAB21L3, CFAP54, TMEM182, HERC2P8, GSG1, ADAM3A, PACRGL, HERC2P5, XKR9, ACBD7, L2HGDH, RP11-566K19.12, RP11-624J6.2, SFTPB, OPHN1, SULT1B1, AL354828.1, SPC25, UTS2B, TMEM212,
TERB1, RHBG, OR4A14P, HHLA1, ABHD12B, DAND5, ASTN2, RP11-153M7.3, ATP9B, ORC4, CCDC150, ZKSCAN3, OR7E94P, SLC9A4, AL356289.1, MAS1, HAMP, TMEM45A, FSIP2, MYT1L, MTND5P32, LRRK1, DCDC1, KPNA5, PARP15,
HHLA2, PCDH11Y, CDHR4, SCGB3A2, MAST1, TBC1D8B, CA5A, KLF2P4, FTO, RP11-231P20.2, SLC26A8, RIMS2, ADGRG4, SLCO1A2, PTGES3L, TCF23, OLA1P3, MTCO1P1, NADSYN1, MORC4, RP11-526A4.1, STMND1, ZNF620, SLC35E3, SH2D3A,
RASEF, LDHBP1, CFAP92, FRK, MIPOL1, AL023806.1, CHRNB4, POU2AF1, MTND5P35, PRR19, LPAL2, CFAP97D1, CYP2B6, BLOC1S6, CFAP74, BCL2L15, RP11-153I24.5, P2RX5-TAX1BP3, RP11-169L17.3, RPS6P20, ADAMTSL3, SULT2A1, IYD, MCF2L2, CTB-134H23.3,
AL354828.2, GPR82, OR7D2, MOBP, LRTOMT, GABRP, AGBL4, SLC13A5, UGT3A1, GNRHR2, NR1I3, HELB, SGSM1, PCDH11X, ZNF774, NEDD4, ATXN3, AGBL1, MS4A18, HTR1D, TMEM52B, SLC28A2, RNFT2, MAP3K15, LRRC57,
CRX, MTCYBP13, AC012513.4, RP11-331G2.6, BCL2L14, NOS1, IGHVII-30-43, AC110926.4, PGM5P2, PCSK5, ZNF665, C13orf42, LINC02898, ANKRD36BP2, REXO1L1P, E2F3P2, SLC27A5, MTCYBP20, ZNF554, ELOCP33, TMPRSS11BNL, MROH7, NCMAP, RP11-1217F2.9, FUT3,
CALB1, ADGRF1, RP11-809N15.3, CEACAM22P, FAM227A, MTND5P19, CHST9, RP11-240B13.2, SLC19A4P, MTCYBP24, HAP1, RP11-208P4.1, C12orf76, SLC5A5, MTND5P13, FAR2P1, SPIRE2, ITIH6, VSIG1, HMGB1P39, ZNF793, FAM228B, KCNA7, HTN3, MTND1P14,
ZC3H11D, PRR23B, AC009967.3, PRR27, CYP8B1, RPAP2, HNRNPA3P13, UNC80, C2orf81, STK33, AC111200.2, GYG2P1, KIAA1328, RP11-58E21.1, ZNF365, WDR87, SLC44A3-AS1, CCDC125, RPL39L, HNRNPA1P40, IDO2, CDC20B, GABRB2, MGC2752, PEX26,
DGKB, NIBAN3, MTND5P27, NOS2P3, ZNF713, SSX4, SSX4B, MUC7, TSPAN10, DSG3, FAM241A, SV2C, IZUMO2, AP006285.1, AP006285.2, MDS2, MTND5P12, CCER1, SKINT1L, PCDHA9, RP11-570L14.1, C2CD3, RP11-339B9.1, TNFRSF9, PTCHD1,
ZNF519, ADAM29, STRC, ATP1B4, TBC1D32, GOLGA6L7, SFT2D2, WDPCP, ZFP42, RP4-701O16.5, CTD-2521M24.4, CTC-539A10.7, KCNJ6, KLHL33, OR10D3, ST8SIA5, GPX5, MTCO1P25, GNG4, MTND5P21, SLC6A20, OR5AU1, WFDC1, NPAP1P6, MORN3,
ANKRD62, ARMC10, MTCYBP28, MGAT4C, KIF6, GABRB3, ANKRD30B, ATP10B, SVOP, SPATA31D2P, AP005901.1, POU5F1, CA6, ELMOD1, ABCC13, ASMT, GOLGA6L1, HYKK, KCNK10, UPB1, MTND5P24, HYDIN, KRTAP9-6, MROH3P, FBXL18,
CYP4F8, CLNK, POM121L2, PLEKHS1, RP11-461G12.2, DMP1, KLF2P2, PDE4C, ADGRD2, AP1S3, CYB5R5, AC016712.1, MTND1P9, COL9A1, FUT8, ZNF519P3, ALOX12P2, CASP14, VWA3B, SRRM1P3, CYP3A5, MUC17, PSPN, STAC2, TMEM116
